# leucine import across plasma membrane (GO:0098713)

Organism: Homo sapiens
Source: miEAA, GO Annotations indirect mature

microRNAs (275):
hsa-miR-1539, hsa-miR-588, hsa-miR-194-3p, hsa-miR-625-5p, hsa-miR-5698, hsa-miR-6813-5p, hsa-miR-4285, hsa-miR-4476, hsa-miR-548s, hsa-miR-193a-3p, hsa-miR-658, hsa-miR-4728-5p, hsa-miR-4690-5p, hsa-miR-6130, hsa-miR-6779-5p, hsa-miR-6786-3p, hsa-miR-5000-3p, hsa-miR-3189-3p, hsa-miR-30d-5p, hsa-miR-186-5p, hsa-miR-4723-5p, hsa-miR-6755-5p, hsa-miR-8085, hsa-miR-3065-3p, hsa-miR-8052,
hsa-miR-708-5p, hsa-miR-5187-5p, hsa-miR-873-5p, hsa-miR-33b-5p, hsa-miR-6781-5p, hsa-miR-4260, hsa-miR-513b-3p, hsa-miR-4510, hsa-miR-29b-2-5p, hsa-miR-4481, hsa-miR-6165, hsa-miR-193b-3p, hsa-miR-5700, hsa-miR-626, hsa-miR-6734-5p, hsa-miR-181a-2-3p, hsa-miR-7106-5p, hsa-miR-338-3p, hsa-miR-6851-5p, hsa-miR-604, hsa-miR-6509-3p, hsa-miR-6828-5p, hsa-miR-6877-5p, hsa-miR-3126-5p, hsa-miR-6506-5p,
hsa-miR-3937, hsa-miR-1255a, hsa-miR-4797-5p, hsa-miR-761, hsa-miR-4668-5p, hsa-miR-6728-5p, hsa-miR-6889-5p, hsa-miR-6883-5p, hsa-miR-6499-3p, hsa-miR-4435, hsa-miR-3192-5p, hsa-miR-769-5p, hsa-miR-6829-3p, hsa-miR-548c-3p, hsa-miR-185-5p, hsa-miR-149-3p, hsa-miR-6778-3p, hsa-miR-1255b-5p, hsa-miR-4704-3p, hsa-miR-532-3p, hsa-miR-16-5p, hsa-miR-504-3p, hsa-miR-4755-3p, hsa-miR-3187-3p, hsa-miR-6127,
hsa-miR-6754-5p, hsa-miR-4475, hsa-miR-6785-5p, hsa-miR-8059, hsa-miR-4270, hsa-miR-4311, hsa-miR-30c-5p, hsa-miR-6876-5p, hsa-miR-6870-5p, hsa-miR-24-2-5p, hsa-miR-6787-5p, hsa-miR-219b-5p, hsa-miR-4271, hsa-miR-412-3p, hsa-miR-612, hsa-miR-4745-5p, hsa-miR-6512-3p, hsa-miR-4478, hsa-miR-4706, hsa-miR-1273h-5p, hsa-miR-6731-5p, hsa-miR-1285-3p, hsa-miR-1264, hsa-miR-3611, hsa-miR-6791-3p,
hsa-miR-15a-5p, hsa-miR-1260b, hsa-miR-3155a, hsa-miR-184, hsa-miR-6799-5p, hsa-miR-3664-3p, hsa-miR-4697-5p, hsa-miR-3929, hsa-miR-4516, hsa-miR-4267, hsa-miR-296-3p, hsa-miR-126-3p, hsa-miR-4443, hsa-miR-484, hsa-miR-548ai, hsa-miR-6773-5p, hsa-miR-551b-5p, hsa-miR-1237-5p, hsa-miR-6816-5p, hsa-miR-548ba, hsa-miR-3689d, hsa-miR-30b-5p, hsa-miR-3179, hsa-miR-6890-3p, hsa-miR-4701-5p,
hsa-miR-647, hsa-miR-4779, hsa-miR-6860, hsa-miR-6720-5p, hsa-miR-3202, hsa-miR-4441, hsa-miR-6085, hsa-miR-4436a, hsa-miR-493-3p, hsa-miR-6854-5p, hsa-miR-6875-5p, hsa-miR-30a-5p, hsa-miR-7160-3p, hsa-miR-7977, hsa-miR-3173-3p, hsa-miR-4725-3p, hsa-miR-5693, hsa-miR-3689a-3p, hsa-miR-6777-5p, hsa-miR-449b-3p, hsa-miR-3689c, hsa-miR-6834-5p, hsa-miR-3155b, hsa-miR-195-5p, hsa-miR-3139,
hsa-miR-3199, hsa-miR-4711-5p, hsa-miR-3612, hsa-miR-586, hsa-miR-4709-5p, hsa-miR-4722-5p, hsa-miR-4716-3p, hsa-miR-3133, hsa-miR-4644, hsa-miR-132-5p, hsa-miR-6515-5p, hsa-miR-548ag, hsa-miR-7515, hsa-miR-4428, hsa-miR-4747-5p, hsa-miR-3180-3p, hsa-miR-5197-3p, hsa-miR-6760-5p, hsa-miR-5186, hsa-miR-6721-5p, hsa-miR-5703, hsa-miR-1908-5p, hsa-miR-4697-3p, hsa-miR-4530, hsa-miR-631,
hsa-miR-185-3p, hsa-miR-205-3p, hsa-miR-598-3p, hsa-miR-6844, hsa-miR-650, hsa-miR-4749-5p, hsa-miR-9500, hsa-miR-6825-5p, hsa-miR-214-3p, hsa-miR-5196-5p, hsa-miR-6836-3p, hsa-miR-7160-5p, hsa-miR-570-5p, hsa-miR-3661, hsa-miR-4796-3p, hsa-miR-6794-5p, hsa-miR-4781-5p, hsa-miR-6853-5p, hsa-miR-1260a, hsa-miR-4306, hsa-miR-1227-5p, hsa-miR-28-5p, hsa-miR-2115-3p, hsa-miR-1295a, hsa-miR-4650-5p,
hsa-miR-671-5p, hsa-miR-24-1-5p, hsa-miR-92b-5p, hsa-miR-5584-5p, hsa-miR-665, hsa-miR-3136-3p, hsa-miR-6882-3p, hsa-miR-140-3p, hsa-miR-26b-5p, hsa-miR-6821-5p, hsa-miR-3934-3p, hsa-miR-6884-5p, hsa-miR-122-5p, hsa-miR-30e-5p, hsa-miR-3148, hsa-miR-30b-3p, hsa-miR-3911, hsa-miR-1224-3p, hsa-miR-3187-5p, hsa-miR-619-5p, hsa-miR-4700-3p, hsa-miR-3154, hsa-miR-6129, hsa-miR-10a-5p, hsa-miR-6780a-5p,
hsa-miR-92a-3p, hsa-miR-7155-3p, hsa-miR-6757-5p, hsa-miR-296-5p, hsa-miR-1249-5p, hsa-miR-15b-5p, hsa-miR-1226-5p, hsa-miR-663a, hsa-miR-7851-3p, hsa-miR-4471, hsa-miR-3196, hsa-miR-4691-3p, hsa-miR-542-3p, hsa-miR-4734, hsa-miR-4531, hsa-miR-6829-5p, hsa-miR-765, hsa-miR-6846-3p, hsa-miR-574-5p, hsa-miR-6797-5p, hsa-miR-4264, hsa-miR-7111-5p, hsa-miR-7-5p, hsa-miR-4488, hsa-miR-485-5p,
hsa-miR-5189-5p, hsa-miR-33a-5p, hsa-miR-6820-5p, hsa-miR-4663, hsa-miR-5195-5p, hsa-miR-7847-3p, hsa-miR-4515, hsa-miR-6780b-5p, hsa-miR-8068, hsa-miR-4302, hsa-miR-3135a, hsa-miR-3689b-3p, hsa-miR-6133, hsa-miR-3619-5p, hsa-miR-1292-5p, hsa-miR-3180, hsa-miR-5008-5p, hsa-miR-383-3p, hsa-miR-6891-5p, hsa-miR-22-3p, hsa-miR-223-3p, hsa-miR-6762-3p, hsa-miR-6724-5p, hsa-miR-4434, hsa-miR-6823-5p
